Organism: Homo sapiens
Source: Harmonizome dataset Pathway Commons Protein-Protein Interactions
Set type: interacting protein
Association: protein-protein associations from low-throughput or high-throughput protein-protein interaction data
Measurement: association by data aggregation

Genes (2):
TMED2 UBD

Gene set: P2RY4
pyrimidinergic receptor P2Y, G-protein coupled, 4. The product of this gene belongs to the family of G-protein coupled receptors. This family has several receptor subtypes with different pharmacological selectivity, which overlaps in some cases, for various adenosine and uridine nucleotides. This receptor is responsive to uridine nucleotides, partially responsive to ATP, and not responsive to ADP. [provided by RefSeq, Jul 2008] (NCBI Entrez Gene Database, 5030)
Link: http://www.ncbi.nlm.nih.gov/gene/5030
